# misoprostol

Organism: Homo sapiens
Source: DSigDB
Evidence: approved drug, PubChem bioassay activity

Targets (6):
- NPSR1 (neuropeptide S receptor 1): Potency 15.8489 uM
- NPY1R (neuropeptide Y receptor Y1)
- PTGER2 (prostaglandin E receptor 2)
- TDP1 (tyrosyl-DNA phosphodiesterase 1): Potency 1.4963 uM
- NPY2R (neuropeptide Y receptor Y2)
- PTGER3 (prostaglandin E receptor 3)
